Organism: Candida dubliniensis CD36
Source: Gene Ontology annotations
Aspect: molecular function
Evidence codes: IEA electronic annotation

Genes annotated directly (1):
- KEM1: enables, IEA

Further genes annotated to more specific terms (2):
CD36_29920, EXO1

GO term: 5'-3' exonuclease activity
Catalysis of the hydrolysis of ester linkages within nucleic acids by removing nucleotide residues from the 5' end.
Identifier: GO:0008409
Parent terms: is a exonuclease activity
Child terms with annotated genes: 5'-3' DNA exonuclease activity (2)
